Organism: Drosophila melanogaster
Source: Gene Ontology annotations
Aspect: cellular component
Evidence codes: IBA biological aspect of ancestor; IDA direct assay; ISS sequence or structural similarity

Genes annotated directly (20):
- Cap-D2 (CAP-D2 condensin subunit): colocalizes with, IDA PMID:15923665
- barr (barren): located in, IDA PMID:8978614
- Dsor1 (Downstream of raf1): located in, IDA PMID:17011495
- Rcc1: located in, IDA PMID:15136144
- Fancd2 (Fancd2): is active in, IBA
- mod(mdg4) (modifier of mdg4): colocalizes with, IDA PMID:33001976
- Su(var)2-HP2 (Su(var)2-HP2): located in, IDA PMID:16980400
- SMC2 (Structural maintenance of chromosomes 2): colocalizes with, IDA PMID:15923665
- Cap-G: is active in, IBA
- Cdc27 (Cell division cycle 27): colocalizes with, IDA PMID:17519285
- SA2 (Stromalin 2): colocalizes with, IDA PMID:33001976
- uno (univalents only): located in, IDA (part of male meiosis I) PMID:33001976
- Top2 (Topoisomerase 2): colocalizes with, IDA PMID:15923665
- Incenp (Inner centromere protein): colocalizes with, IDA PMID:11352945
- Cp190 (Centrosomal protein 190kD): located in, IDA PMID:26649574
- rad50 (rad50): located in, IDA PMID:15296753
- CG6664 (uncharacterized protein): located in, ISS
- Su(var)205 (Suppressor of variegation 205): located in, IDA PMID:16980400
- glu (gluon): colocalizes with, IDA PMID:15923665
- baf (barrier to autointegration factor): is active in, IBA

Further genes annotated to more specific terms (81):
Bub3, qjt, aust, solo, ms(3)K81, CG42300, fzy, Rad9, Kmn1, Sgt1, vilya, Mad1, lolal, His3.3A, Bub1, yem, cmet, sls, polo, Dhc64C, Dred, Klp67A, cal1, Zwilch, cona,
Nse1, Cenp-C, DCTN1-p150, Ndc80, Spindly, lwr, Sumo, spn-A, msps, Rad1, SA1, cid, nudE, Spc105R, ord, rod, CG42399, CG10053, MAGE, vtd, Kmn2, CLIP-190, Cap-H2, His3.3B, Mps1,
ssep, narya, BubR1, SMC6, Spc25, mei-S332, Nnf1b, corolla, Det, aurB, chb, Hus1-like, nsl1, cerv, Kebab, SMC5, borr, mad2, Mis12, Zw10, Mat89Ba, c(2)M, Nuf2, Nnf1a, aurA,
Cap-D3, Lis-1, Nse4, c(3)G, nenya, CG42299

GO term: condensed chromosome
A highly compacted molecule of DNA and associated proteins resulting in a cytologically distinct structure.
Identifier: GO:0000793
Parent terms: is a chromosome
Child terms with annotated genes: condensed chromosome, centromeric region (57); condensed nuclear chromosome (28); Smc5-Smc6 complex (9)
